Organism: Homo sapiens
Source: Enrichr library Virus-Host PPI P-HIPSTer 2020
Set type: human proteins that interact, or are predicted to interact, with a virus or viral protein
Resource: http://phipster.org/

Genes (14):
- APP (amyloid beta precursor protein)
- ATM (ATM serine/threonine kinase)
- BAG3 (BAG cochaperone 3)
- GRB2 (growth factor receptor bound protein 2)
- ITGA4 (integrin subunit alpha 4)
- MSN (moesin)
- RB1 (RB transcriptional corepressor 1)
- RBL1 (RB transcriptional corepressor like 1)
- RBL2 (RB transcriptional corepressor like 2)
- SRC (SRC proto-oncogene, non-receptor tyrosine kinase)
- STAT3 (signal transducer and activator of transcription 3)
- YWHAE (tyrosine 3-monooxygenase/tryptophan 5-monooxygenase activation protein epsilon)
- YWHAQ (tyrosine 3-monooxygenase/tryptophan 5-monooxygenase activation protein theta)
- YWHAZ (tyrosine 3-monooxygenase/tryptophan 5-monooxygenase activation protein zeta)

Set: Human betaherpesvirus 5 tegument protein UL25 (gene: UL25)
